cellular response to aldosterone
Mus musculus, Gene Ontology annotations

Any process that results in a change in state or activity of a cell (in terms of movement, secretion, enzyme production, gene expression, etc.) as a result of an aldosterone stimulus.

Identifier: GO:1904045
Parent terms: is a cellular response to mineralocorticoid stimulus; is a cellular response to alcohol; is a cellular response to aldehyde; is a cellular response to ketone; is a response to aldosterone
Aspect: biological process
Evidence codes: IDA direct assay; IEA electronic annotation; ISO sequence orthology; NAS non-traceable author statement

Genes annotated directly (6):
- Scnn1a (sodium channel, nonvoltage-gated 1 alpha): acts upstream of or within, IDA (part of sodium ion transport) PMID:20427473 | involved in, NAS PMID:24419567; ISO; IEA
- Hcn2 (hyperpolarization-activated, cyclic nucleotide-gated K+ 2): involved in, IEA
- Scnn1g (sodium channel, nonvoltage-gated 1 gamma): acts upstream of or within, IDA (part of sodium ion transport) PMID:20427473 | involved in, NAS PMID:24419567; ISO
- Scnn1b (sodium channel, nonvoltage-gated 1 beta): acts upstream of or within, IDA (part of sodium ion transport) PMID:20427473 | involved in, NAS PMID:24419567; IEA
- Nr3c2 (nuclear receptor subfamily 3, group C, member 2): involved in, ISO
- Sgk1 (serum/glucocorticoid regulated kinase 1): acts upstream of or within, IDA (part of sodium ion transport) PMID:20427473

Complexes and other annotated entities (1):
- Amiloride-sensitive sodium channel complex, alpha-beta-gamma: involved in, NAS PMID:24419567
